Organism: Homo sapiens
Source: MSigDB 2026.2.Hs, Human Phenotype Ontology

Members (9):
SOX9, SLC26A2, FLNA, GMNN, POLR1A, EHMT1, RAC1, IDS, SCUBE3

Set: HP_TRACHEOBRONCHOMALACIA
Tracheobronchomalacia. Weakness of the cartilage in the trachea and the bronchi, resulting in a floppy (non-rigid) airway. Affected persons may have difficulties to maintain patency of the airways. [https://orcid.org/0000-0002-0736-9199]
Exact source: HP:0002786
